928 MEL
Homo sapiens, Harmonizome dataset Klijn et al., Nat. Biotechnol., 2015 Cell Line Gene Mutation Profiles

cell line derived from skin (Klijn et al., Nat. Biotechnol., 2015)

Set type: cell line
Association: gene-cell line associations by mutation of gene in cell line
Measurement: single nucleotide polymorphism by microarray

Genes (194):
ABCB6 ABCC10 ABCD3 ABRAXAS2 ACP5 ACTR5 ADARB1 AGFG2 AKAP13 ALG14 ALKBH1 AP5B1 AQR ARHGEF40 ASCC3 ASH1L ATAD2 ATG4B ATP6V1E1 B3GALNT1 B3GLCT B3GNT1 BCL9L BCR BRAF
BRICD5 BUB3 C1orf74 C2CD5 C6orf136 CCAR1 CCM2 CDK11B CDK12 CENPE CEP250 CEP350 CHD6 CHML CHSY3 CPEB2 CPS1 CRISPLD1 CSE1L CSPP1 CYP4V2 DBNDD2 DCAF8 DCP1B DIP2A
DIP2B DIPK1C DNAAF3 DPH7 DSG2 ECH1 EEA1 EFHC1 EP300 EPB41L5 ETV6 EXOC1 FASN FCGRT FER FOXM1 GAK GAS2L1 GBF1 GRIK2 GTF3C2 GTSE1 GUCY1A2 HROB HTT
HYOU1 IDS IP6K2 IQGAP1 ISM1 ITSN1 KANSL1 KAT6B KDM5A KHNYN KIF3B KIT KMT2D KREMEN1 LENG8 LGR4 LMTK2 LPAR3 LRWD1 LSM12 MIER1 MINK1 MTFR2 MYOZ2 NAV2
NCEH1 NCOA7 NCS1 NEDD4L NFKBIA NMRAL1 NOTCH2 NPHP4 NRROS NUDT3 NUP155 NXPE3 OAF OCA2 P2RX7 PAK1IP1 PANK1 PARP10 PARP14 PCM1 PCSK6 PDCD11 PDLIM1 PFKFB2 PGBD2
PHF3 PKN3 PLSCR3 PLXDC2 PLXND1 POLR2B PPFIA1 PRDM2 PRDM4 PRRC2B RAPGEF1 RELL1 ROBO1 RPA1 RPS10-NUDT3 RRM2B SAFB SAMD9 SBF2 SEC24D SEMA4G SENP5 SEPTIN2 SH3BP1 SLC23A2
SLC30A9 SLC4A4 SLFN5 SLIT2 SMAP1 SMG7 SNRK SPINDOC SRRM2 SUCO TDP2 TENM3 TMCO1 TMEM39B TMTC3 TP53BP1 TRIM39 TRIM39-RPP21 TRMT10B TRMT5 TRNAU1AP TRPS1 TSEN34 TTC7B TYW1
UBAP2L UBTF USP37 USP5 VCL VPS13D WDR13 ZCCHC3 ZDHHC21 ZEB2 ZNF23 ZNF326 ZNF490 ZNF592 ZNF787 ZNF883 ZSCAN20 ZXDB ZYG11B
